Organism: Homo sapiens
Source: Harmonizome dataset CTD Gene-Chemical Interactions
Set type: chemical
Association: gene-chemical associations by manual literature curation
Measurement: association by literature curation

Genes (28):
- AHR (aryl hydrocarbon receptor)
- AKT1 (AKT serine/threonine kinase 1)
- AR (androgen receptor)
- BAD (BCL2 associated agonist of cell death)
- BCL2L1 (BCL2 like 1)
- BID (BH3 interacting domain death agonist)
- CASP2 (caspase 2)
- CASP3 (caspase 3)
- CASP8 (caspase 8)
- CDKN1A (cyclin dependent kinase inhibitor 1A)
- CXCL8 (C-X-C motif chemokine ligand 8)
- CYP1A1 (cytochrome P450 family 1 subfamily A member 1)
- CYP1A2 (cytochrome P450 family 1 subfamily A member 2)
- CYP1B1 (cytochrome P450 family 1 subfamily B member 1)
- HPRT1 (hypoxanthine phosphoribosyltransferase 1)
- HSPA5 (heat shock protein family A (Hsp70) member 5)
- IL1B (interleukin 1 beta)
- KRAS (KRas proto-oncogene, GTPase)
- MAPK1 (mitogen-activated protein kinase 1)
- MAPK3 (mitogen-activated protein kinase 3)
- MAPK8 (mitogen-activated protein kinase 8)
- MDM2 (MDM2 proto-oncogene)
- NFKB1 (nuclear factor kappa B subunit 1)
- NFKBIA (NFKB inhibitor alpha)
- RELA (RELA proto-oncogene, NF-kB subunit)
- TLR3 (toll like receptor 3)
- TNF (tumor necrosis factor)
- TP53 (tumor protein p53)

Set: 1-nitropyrene
A nitroarene that is pyrene substituted at the 1-position by a nitro group. A by-product of combustion, it is the predominant nitrated polycyclic aromatic hydrocarbon emitted in a diesel engine. (Chemical Entities of Biological Interest Ontology, CHEBI_34107)
Link: http://ctdbase.org/detail.go?type=chem&acc=C032668
